reticulophagy
Homo sapiens, Harmonizome dataset GO Biological Process Annotations 2025

Link: http://amigo.geneontology.org/amigo/term/GO:0061709
Set type: biological process
Association: gene-biological process associations from curated gene annotations
Measurement: association by literature curation

Genes (20):
ULK2, SNX7, SNX30, UFC1, RETREG3, ATG2B, TEX264, UFM1, ATG2A, DDRGK1, UBA5, STING1, ATG9A, RB1CC1, UFL1, ULK3, BNIP3, ATG9B, RETREG1, ULK1
